Organism: Mus musculus (genes given as human orthologs)
Source: Harmonizome dataset MPO Gene-Phenotype Associations
Set type: phenotype
Association: gene-phenotype associations from phenotyping studies of knockout mice
Measurement: association by various assays depending on phenotype

Genes (9):
PKD2, BICC1, FGA, MEN1, PKD1, CYS1, IFT88, PKHD1, ARL3

Gene set: pancreas cysts
Link: http://www.informatics.jax.org/searches/Phat.cgi?id=MP:0003336
